Organism: Homo sapiens
Source: Enrichr library Rummagene kinases
Set type: gene sets mined from supplementary tables of open-access papers
Resource: https://rummagene.com/

Genes (18):
BBC3, BCL2L11, BMF, BNIP3L, CDKN1B, CDKN1C, DDIT4, ESR1, FOS, ICAM1, MMP1, PIK3R1, PPP2R2A, PTEN, SOD2, STAT5A, TBK1, TIMP3

Gene set: PMC6584338-jcav10p2520s2.xlsx-total Validated 1577 genes-KIT 2 KIT
Study: PMC6584338
